Gene set: GOBP_MEMBRANE_DEPOLARIZATION_DURING_CARDIAC_MUSCLE_CELL_ACTION_POTENTIAL
Species: Mus musculus
Database: MSigDB 2026.2.Mm, GO biological process
Description: membrane depolarization during cardiac muscle cell action potential
Exact source: GO:0086012

Members (19):
Sptbn4, Cacnb2, Trpm4, Hcn4, Cacna1c, Gja5, Scn5a, Scn2b, Scn1b, Scn3b, Ank3, Rangrf, Scn10a, Scn4b, Cacna2d1, Camk2d, Slmap, Cacna1d, Cav3
